Organism: Homo sapiens
Source: Harmonizome dataset CCLE Cell Line Gene CNV Profiles
Set type: cell line
Association: gene-cell line associations by copy number variation of gene across cell lines
Measurement: copy number variation by microarray

High copy number (640):
AOPEP, MAST2, IGBP1, ZNF432, ACTN3, CCDC87, CTSF, BBS1, ZDHHC24, MIR944, P3H2, DPP3, PELI3, COL6A2, KPNA7, SMURF1, TOP6BL, RCE1, LRFN4, SPTBN2, RBM4B, RBM14, CCS, RBM14-RBM4, C11orf24,
KCNMB2, DHRS4-AS1, AP1G2, JPH4, DHRS2, CARMIL3, DHRS4L1, CPNE6, NRL, PSME1, FITM1, DCAF11, PSME2, EMC9, PCK2, RNF31, TINF2, IRF9, MDP1, GMPR2, IPO4, NEDD8-MDP1, TM9SF1, TGM1, CHMP4A,
REC8, NEDD8, TSSK4, UNC93B1, POLQ, CD86, RABL3, NDUFB4, HGD, SYT12, RBM4, GTF2E1, CASR, NDUFS8, ALDH3B1, MIR4691, TCIRG1, C11orf86, TP63, KMT5B, CEBPE, C14orf119, HCLS1, DHRS4, THTPA,
ZFHX2, MIR208B, CMA1, NGDN, CBLN3, SDR39U1, NFATC4, KHNYN, RIPK3, NYNRIN, LTB4R2, LTB4R, RABGGTA, CIDEB, ADCY4, NOP9, DHRS1, ILDR1, STXBP5L, RHOD, DTX3L, PARP14, PARP15, CHKA, SLC49A4,
LOC100129550, MYLK-AS1, HACD2, ADCY5, FAM162A, WDR5B, PDIA5, MIX23, CSTA, SEC22A, SLC15A2, EAF2, C14orf93, PRMT5, HAUS4, AJUBA, RBM23, MIR4707, PSMB11, CDH24, REM2, PSMB5, SLC7A8, ACIN1, MMP14,
LRP10, OXA1L, SLC7A7, MRPL52, MYLK, ARGFX, LRP5, FBXO40, CTSG, GZMH, GZMB, MIR208A, BCL2L2, BCL2L2-PABPN1, PABPN1, PPP1R3E, SLC22A17, MYH6, CMTM5, IL25, EFS, SNORD66, CCDC14, ROPN1, CHRD,
THPO, CLCN2, POLR2H, FAM131A, HOMEZ, PC, MIR5002, HSPBAP1, KPNA1, PARP9, SEMA5B, IQCB1, GOLGB1, TRA2B, IGF2BP2-AS1, DGKG, UMPS, FAM86C2P, LOC253573, ABCF3, DVL3, HTR3D, ABCC5-AS1, AP2M1, EIF2B5,
ABCC5, HTR3E, MIR1224, VWA5B2, ALG3, CAMK2N2, ECE2, ETV5, DUX4L4, ALG1L1P, FAM86JP, MYH7, PSMD2, EIF4G1, MAP3K13, NMRAL2P, NUDT8, PARL, MAP6D1, DOC2GP, CARNS1, PPP1CA, TBC1D10C, CDK2AP2, CABP2,
PITPNM1, AIP, NDUFV1, GSTP1, RPS6KB2, GPR152, CORO1B, PTPRCAP, ADIPOQ-AS1, IGF2BP2, MUC13, CCDC73, HTR3C, MIR548I1, SENP2, STXBP6, EHHADH-AS1, EHHADH, TMEM41A, LIPH, ADIPOQ, SNORD2, KNG1, TBX10, GRK2,
ANKRD13D, SSH3, POLD4, KLHL24, KALRN, TMEM134, CABP4, DNAJB11, RAD9A, CLCF1, LOC100130987, AHSG, FETUB, RTP1, ITGB5, SLITRK3, CRYGS, TBCCD1, MIR5092, HEG1, SLC12A8, ST6GAL1, PEX5L, YEATS2, MECOM,
SERPINI2, OSBPL11, SNORA81, MIR1248, SNORA63, SNORA4, ALDH3B2, ACY3, EPHB3, KDM2A, ZNF148, MCCC1, DCUN1D1, B3GNT5, ASAP2, LAMP3, ATP11B, RTP4, RPL39L, MASP1, KLHL6, SST, RTP2, USP13, MRPL47,
ACTL6A, NDUFB5, MAGEF1, BCL6, LOC100131635, ZNF639, MFN1, GNB4, KCNMB3, NUP210P1, LRRC77P, LINC01192, C3orf22, TXNRD3, CHST13, UROC1, ZXDC, CFAP100, SNX4, TTC14, CCDC39, FRG2, KLF15, VPS8, ZBBX,
PDCD10, C3orf70, MBOAT2, RFC4, EIF4A2, SERPINI1, ALDH1L1-AS1, ALDH1L1, SLC41A3, ZMAT3, MIR4307, ALDH1L1-AS2, NOVA1, MIR551B, GOLIM4, BCHE, DNAJC19, FXR1, WDR49, RAB7A, MIR5704, SNHG33, MCF2L2, LOC653712, CFAP92,
ACAD9, GP9, EFCC1, RAB43, CNBP, PLXNA1, CHCHD6, RHO, H1-8, EFCAB12, MBD4, IFT122, ACKR4, NPHP3, UBA5, NPHP3-AS1, ABTB1, PODXL2, MCM2, TPRA1, PPP6R3, COL6A6, PIK3R4, ACAD11, SEC61A1,
NPHP3-ACAD11, TOPBP1, CDV3, BFSP2, TRH, ASTE1, NUDT16, LOC339874, NUDT16L2P, NEK11, TMCC1-DT, LOC90246, ROPN1B, FLJ46066, SOX2, SOX2-OT, H1-10-AS1, COPG1, H1-10, HMCES, GAL, DNAJB8-AS1, GATA2, DNAJB8, SNORA7B,
LPP-AS2, FLJ42393, RPL32P3, TF, DAD1, ISY1, MIR4741, ISY1-RAB43, PLXND1, EEFSEC, MGLL, EGFEM1P, DNAJC13, RUVBL1, FAM86HP, ACP3, ATP2C1, MRPL3, SNORA58, SRPRB, HRG, RPN1, LINC01565, LINC00645, TESMIN,
TRRAP, RBBP8, COL6A5, TMCC1, KBTBD12, MIR194-2, MIR192, C3orf36, RAB6B, LPP, C1orf141, NAALADL2-AS3, GPHA2, PPP2R5B, ARL2, EHD1, AMOTL2, SLCO2A1, ALG1L2, ANAPC13, MIR4788, KY, CEP63, OR10G3, SALL2,
ARL2-SNX15, SAC3D1, SNX15, BATF2, MAJIN, ATG2A, OR10G2, CPT1A, RYK, NAALADL1, METTL3, RPGRIP1, TOX4, SNORD8, RAB2B, SUPT16H, SNORD9, CHD8, UPK3B, OR4E2, ECT2, SPATA16, NCEH1, PCCB, FAU,
TM7SF2, MRPL49, ZNHIT2, ZFPL1, VPS51, CDCA5, CATSPERH, MIR4789, CES1, MRPL21, SYVN1, LINC00641, TMEM212, GHSR, TNFSF10, COL6A4P2, PLD1, MSL2, PXYLP1, SLC25A36, OR5AU1, HNRNPC, STAG1, TMEM253, ZNF219,
RPL22L1, EIF5A2, CLUH, PAFAH1B1, SPDYC, CAPN1, SPSB4, EPHB1, IL20RB, SOX14, OR6S1, RNASE1, A4GNT, MIR569, XRN1, METTL16, RNASE7, RNASE8, ARHGEF40, PPP2R3A, NDRG2, TPPP2, RNASE13, SGSM2, FOXL2NB,
FOXL2, MNT, NME9, SLC35G2, NCK1, PRR23B, PRR23C, PRR23A, SNORD91A, SNORD91B, SRR, TSR1, OR4K17, SLC39A2, METTL17, SI, RNASE2, ZBTB7C, ANG, RNASE6, SLC22A20P, EDDM3B, FAT3, CLDN18, DBR1,
EDDM3A, ARMC8, PISRT1, SLC2A2, MIR4489, RELA, TNIK, DZIP1L, TRPC1, RNF7, TBL1XR1, GRK7, ATP1B3, PAQR9, LOC100507389, MRAS, MIR5586, ZBTB38, BPESC1, DIPK2A, OR4N5, RASA2, LINC01014, RNASE9, PARP2,
RPPH1, NMNAT3, FNDC3B, RNASE12, RNASE11, SMAD2, MIR4690, SIPA1, FOXG1, OR11G2, GK5, LOC100289361, PELI1, CHST2, U2SURP, RBP1, PLS1, RBP2, IGHMBP2, ESYT3, FAIM, CEP70, MIR1911, MIR1298, SLC7A14,
LOC1720, COCH, LOC100506071, PCNX3, PNP, RNASE10, TTC5, CCNB1IP1, SNORD126, CDC42EP2, SLC25A45, TIGD3, DPF2, LINC00578, LINC01551, ATR, TFDP2, TRIM42, MRPS22, COPB2, PIK3CB, PCOLCE2, OR4K13, SLC9A9-AS1, OVCA2,
DPH1, MIR132, MIR212, HIC1, PITPNC1, MIR764, MIR1912, MIR1264, SNORA35, CLDN11, MUS81, CFL1, EFEMP2, CCDC85B, CTSW, FIBP, FOSL1, LOC284009, KAT5, RNASEH2C, SLC19A1, SART1, CDX4, NAP1L6P, NAP1L2,
PIP4P1, OSGEP, APEX1, KLHL33, TEP1, RTN4RL1, G2E3, RNASE4, SCFD1, OR11H4, OR11H6, MAGEE1, GATA6, SKIL, PTCH1

Low copy number (99):
ATP6V0A4, ALG14, LINC00639, OSBPL6, CLSTN1, ZNF81, NMNAT2, PKIB, MIR3664, AK5, PRCP, ARHGAP44, UCN2, SHISA5, SNX19, PPA2, MBD5, TMEM89, SLC26A6, CELSR3, MIR711, COL7A1, UQCRC1, PFKFB4, SAMSN1,
GRAPL, GALNT18, SLC38A1, LOC400736, ZDHHC14, SMIM20, FRMD4B, CFAP46, MIR573, SOD3, ANAPC4, SEPSECS, SLC34A2, RBPJ, SLIT2-IT1, BNC1, TM6SF1, MIR4515, HDGFL3, DHX15, MIR218-1, PI4K2B, SEPSECS-DT, WDFY3, PRAMEF15,
PRAMEF9, PRAMEF14, ZCCHC4, KIR2DS4, SEL1L3, PACRGL, CCKAR, USP32P1, CH25H, TBC1D19, STIM2, MIR548AP, MIR4275, EFL1P1, LGI2, SH3GL3, CCDC149, RTL4, ABHD4, TRIM48, KCNIP4-IT1, RABGAP1L, BTBD1, ABCG2, LOC100505912,
PCDH7, LRRTM2, TENM4, NHSL2, GRIA3, SIGLEC14, ADGRA3, SIL1, CDKN2B, PLGRKT, GBA3, SLIT2, SIGLEC5, PPARGC1A, CDKN2B-AS1, GNG7, ORM1, LOC257396, MOCS2, RAB3C, FER, KIR3DL1, MYH9, CTNNA1

Gene list: KYSE180
disease: carcinoma, squamous cell (Cell Line Ontology, CLO_0007130)
